# coronin

Organism: Homo sapiens
Source: Harmonizome dataset GeneRIF Biological Term Annotations
Set type: biological term
Association: gene-biological term associations from literature-supported statements describing functions of genes
Measurement: association by literature curation

Genes (10):
- CFL1 (cofilin 1)
- CORO2A (coronin 2A)
- MMP9 (matrix metallopeptidase 9)
- CTSK (cathepsin K)
- CORO1B (coronin 1B)
- RAB27A (RAB27A, member RAS oncogene family)
- ARPC4 (actin related protein 2/3 complex subunit 4)
- CORO1C (coronin 1C)
- RAC1 (Rac family small GTPase 1)
- CORO1A (coronin 1A)
